# L-iduronidase activity (GO:0003940)

Organism: Homo sapiens
Source: miEAA, GO Annotations indirect mature

microRNAs (1):
- hsa-miR-335-5p
